# production of siRNA involved in RNA interference

Organism: Homo sapiens
Source: miEAA, miRPathDB GO Biological process mature

microRNAs (16):
- hsa-miR-524-5p
- hsa-miR-107
- hsa-miR-15a-5p
- hsa-miR-1255b-5p
- hsa-miR-148a-3p
- hsa-miR-103a-3p
- hsa-miR-6856-3p
- hsa-miR-31-3p
- hsa-miR-15b-5p
- hsa-miR-1255a
- hsa-miR-221-3p
- hsa-miR-582-5p
- hsa-miR-21-5p
- hsa-miR-497-5p
- hsa-miR-195-5p
- hsa-miR-152-3p
